mitotic metaphase chromosome alignment
Danio rerio, Gene Ontology annotations

A chromosome localization process whereby chromosomes are positioned in a specific order and orientation at the metaphase plate (spindle equator), during mitotic chromosome segregation. This alignment ensures that each daughter cell will receive the correct number of chromosomes during cell division.

Identifier: GO:0007080
Parent terms: is a metaphase chromosome alignment; is a mitotic cell cycle process; part of mitotic sister chromatid segregation
Child terms with annotated genes: attachment of mitotic spindle microtubules to kinetochore (8); repair of mitotic kinetochore microtubule attachment defect (1)
Aspect: biological process
Evidence codes: IBA biological aspect of ancestor; ISS sequence or structural similarity

Genes annotated directly (2):
- cdca8 (cell division cycle associated 8): involved in, IBA
- spdl1 (spindle apparatus coiled-coil protein 1): involved in, ISS; IBA

Genes annotated directly: involved in, ISS (4):
seh1l, ska1, ska2, ska3

Further genes annotated to more specific terms (4):
aurkb ndc80 nuf2 si:ch211-161h7.4
